Neural cells, Ventricle
Mus musculus, singleCellBase

Subtypes: Activated neural stem cells
Papers: Single-Cell Transcriptomics and Fate Mapping of Ependymal Cells Reveals an Absence of Neural Stem Cell Function
Tissue: Ventricle

Markers, PMID 29727663 (1):
Thbs4
